hsa-miR-548b-5p
Homo sapiens, Harmonizome dataset TargetScan Predicted Nonconserved microRNA Targets

Link: http://www.targetscan.org/cgi-bin/targetscan/vert_70/targetscan.cgi?mirg=hsa-miR-548b-5p
Set type: microRNA
Association: target gene-microRNA associations predicted using nonconserved miRNA seed sequences
Measurement: association by computational motif search

Genes (728):
C5orf24, GSTCD, AGTR1, ZNF680, ADAMTSL5, PARD3, CCDC47, XAGE2, MGARP, NUP54, SEC22C, ZNF506, CD5L, PIWIL3, CD163, SF3A1, SLC30A7, SMAD5, EFHC2, NR2C1, GULP1, EDIL3, NDUFA7, UEVLD, F5,
ALG11, ACADL, NOS2, PARP4, TRAM1L1, C3orf80, MAVS, MFN1, REG3G, RALA, CLDN16, SPDYE3, RBBP8, CPSF2, ADAM30, CDK6, MPHOSPH8, CHST7, ADH5, STEAP4, AP4E1, JAK2, NUP50, AFDN, ADIPOQ,
ZNF326, KIAA1586, SPDYE1, FAM221A, SPDYE6, C1QTNF9, ATM, PCDHB9, PRLR, PRKG1, AK3, COQ6, TRUB1, CYBRD1, OPN1SW, SNX16, CCNY, RO60, HPGD, B3GALT5, ZNG1A, BTLA, SLU7, CACNB4, ZDHHC2,
MARCHF6, ZNF792, FBXO33, ZNG1F, ZNG1C, ZNG1B, RNF149, CFAP44, INSIG2, HNRNPA3, DEFA6, STIM2, CLDN12, BBS10, SMC6, KL, ZNG1E, FCRL2, CDCA3, RAD54B, ASB3, CPD, PHYHIPL, INSIG1, FGG,
RAPGEF4, GABPB1, NVL, CMPK2, GUCY1A1, LRRC7, C5orf22, AKIRIN1, UTP3, ZNF124, METTL6, RAB27B, AQP3, MDFIC, PCDH9, KIF20B, PIWIL1, NRK, SYT11, MZT1, CREB1, ALG10, ING1, DIRC1, THAP1,
MEIOC, IKBIP, DIPK1A, ZNF649, CYP3A7, LSM14A, BRIX1, MSANTD4, CDCA4, RFC3, TMEM65, FGF12, CABCOCO1, LVRN, MMUT, MIPOL1, CCDC179, TNFRSF21, ZNF322P1, GRIK2, HOXD13, PRKACB, KNSTRN, LYPD3, PHOSPHO2-KLHL23,
TNFSF10, SORCS1, ADAMTSL3, HERPUD1, GPSM2, EVI2A, ETNK1, PAQR9, STOML3, DNAJB4, TTPA, ECPAS, CENPQ, KLHL23, MYOZ2, LIG3, ZNF239, RIOX2, LURAP1L, PDAP1, GOLGA7, TMEM64, MROH9, CAMK4, SACS,
PTGR2, SPINK5, SCML1, PHF8, RBM24, MED29, ANKRD26, DRAM2, PRPF39, CCSER1, KREMEN1, GTF3C3, DDX46, ORC5, NHLRC3, PCNP, ZNF273, STEAP2, ABI3BP, LIPA, ADSS2, UGT2B7, CD9, SESTD1, ACAT2,
XPNPEP1, STAP1, RGPD5, ZRANB3, PRKAG2, MIER1, DPY19L4, CHST9, CLDN8, DNAH8, C10orf90, SCARF1, PAPLN, DHRS7, C3orf38, FYB2, DUT, FMO5, CHSY3, LRRC34, TM6SF1, TNIP2, FAM50B, CLVS1, ZNF468,
PABPC5, KRT222, PDLIM5, KRT28, TOMM20L, SHISAL2B, B3GALNT1, C21orf91, SANBR, ZNF184, XCL2, SRP9, ALG10B, ZMYND11, DPYS, CAMLG, CDO1, AIDA, AKAP11, DONSON, RAB39A, PLEKHA1, CDC14A, MTA1, ABCA8,
SBF2, OTUD5, COMMD2, IQCJ, HSF2BP, SGTB, EXPH5, VSIG1, PARD6G, XCL1, ERLIN2, KRT24, TVP23C, BMERB1, AP1AR, ABCB11, USP48, IGF2BP3, MACIR, C6orf118, RGPD8, RGPD6, GOLGA5, PPIL6, GFPT1,
BTBD18, CWC22, SLC22A10, CNTN5, MS4A12, HNF4G, SCN7A, DNAJC10, HLA-G, CYP20A1, ATRX, SERPINB2, MTCP1, CKAP4, PCMT1, CFDP1, TDP2, ADAMDEC1, FAM20A, KDM7A, DCK, SASS6, NENF, ARRDC4, PAK1IP1,
PHC3, ZNF28, ZNF23, RNF138, TIAM2, SH3D19, PAFAH1B2, PPEF2, SKIL, SPACA1, GJB7, GORASP2, TMEM242, DCTN6, PROK2, NUGGC, GPR160, SMARCE1, MARCKS, ZRANB2, MCIDAS, RFPL2, ZNF80, ZFP91, FAM135A,
TPMT, RNASEH2B, SUPT3H, SELENOP, MAPKAPK5, PRIMPOL, PARP12, MAIP1, CKS2, ENPP4, C9orf72, BRWD1, CEP83, PLEKHH2, THAP6, ISM1, CFAP210, TFDP3, CCDC137, TRIM15, RAB3GAP2, SLFN5, ZNF736, TMX1, LACTB,
YPEL2, UBQLN2, MBIP, NRG4, N4BP2, DIAPH3, ZKSCAN7, RIMOC1, ACSL4, CD109, FAM111A, CSGALNACT2, STEEP1, BOD1L1, PEX3, COL11A1, STAT1, UNC45B, PYHIN1, ITGAM, HHEX, MTHFD1, SVIP, AKAP8, DPY19L2,
IRF2BP2, PECR, CCL26, POLI, FDFT1, SAV1, TP53INP1, WNK3, NRCAM, MARCHF7, ZNF501, CHIC2, SLC39A11, G3BP1, PRKRA, ERCC6L2, CCNB1, SCCPDH, TRIM36, MSH2, FAM161A, EFCAB13, IFNL1, HNRNPM, EPB41L5,
ADAM18, SCAMP1, SOX7, FAM174A, SDC2, NMNAT1, PPIC, TBC1D32, GREB1, MTFR1, TPRG1, L3HYPDH, LRRC37B, PBK, PPP3R2, SPDYE5, TAT, APLF, PIGA, PGAM1, SLC6A4, ZNRF2, CYSLTR2, FMNL2, ZNF624,
ZNF492, LNX1, TRAM1, TMEM69, CLDND1, LINC02909, SHISA3, PYROXD1, CSTF2T, WWP2, MIS18BP1, DUS4L, DCAF8L1, DISC1, HIPK1, HEMGN, MTMR8, KANSL2, BTBD7, BPTF, SOX30, CDV3, CYP7B1, PARPBP, NKAIN3,
C4orf33, PRDX6, RCN2, GRM5, MEX3D, GTF2H3, FGFR1OP2, KRT15, ME2, FBXL3, ANKRD20A2P, PRDM5, ANKRD20A4P, RNF128, TWSG1, ANKRD20A1, PCDH10, NUFIP1, JHY, ZBTB11, RHPN2, NEDD1, CBFB, ZNF587B, PHLDA1,
IRF8, SPOCK1, ERBB2, GSDMA, VPS41, ZNF572, SNCA, PTPRG, TMEM92, THOC2, CXCL11, WBP4, RPS23, MYLK4, CAGE1, ALDH3A2, TMEM258, SLC7A1, SEMA3E, WDR82, ZBTB20, ECHDC1, EPS8, ACBD3, LRRC58,
PSMC2, ABCA12, RFPL3, CSTB, TCEAL4, MSTN, SYNM, HLTF, CLCC1, VLDLR, OXNAD1, TSNAX, CHN1, HSPB8, TUSC1, ZKSCAN3, FAM120C, LRRIQ4, PLAG1, DPH6, NALCN, TPM1, ZBED11, FAM114A2, NBEA,
FGA, RFX7, FMR1NB, NPNT, SPATA6L, LRP2, ANKRD20A3P, RBMX, ARHGEF38, PTPRR, ZNHIT3, KCNC2, LIMS1, OMA1, PREPL, MTX2, ERG, CA8, TRIM2, PDCD5, ATP11A, STX17, WTAP, KIF15, SNX15,
SNX14, IRX5, ASF1A, CIP2A, FZD6, LRRC75A, HPSE, FDXACB1, PGAM4, UGT8, ZCRB1, OIP5, ZNF814, VDAC2, GOPC, ZNF765, KLRC3, ERCC6L, FBXO28, ZMYM1, ZC3H11A, EMP1, RNF111, CRIPT, MDM4,
MSR1, ZNF117, TRPC5, CLYBL, GPR171, TNFAIP8, METTL9, MAP3K20, TLR7, SPHKAP, CIRBP, FHIP1A, PLPP6, CLEC2D, UTRN, KRIT1, AMFR, APOL4, MRPL35, DCAF13, CLCN4, HLA-A, DHRS1, FOXJ3, SLC71A1,
PRKAA2, RAD1, RFTN2, IL22RA2, CANT1, PDE6D, RTN4, CCDC186, G2E3, TMPRSS11F, HECTD2, KDM3B, SRSF3, OGN, DSC1, EIF2AK2, AHCTF1, P2RY1, RAMAC, SEC22B, NIP7, PURG, PCDHB10, NCOR1, ZNF627,
ZC3HAV1L, PTPRC, TMEM161B, VWA8, ELK3, IQCE, GTF2H5, NAALAD2, SLAIN1, MAB21L3, SBNO1, ME1, ADAMTS2, OCLN, SUMF1, TRIM37, DUSP19, ABCC4, PDE8B, TRIM9, FNDC7, SLC15A4, APOBEC3G, SGPP1, OR4C11,
B3GALT2, LANCL1, EFCAB5, DCLK1, TNS3, NDC1, RUFY2, RPS6KA5, SMIM3, PRPF4, CAPN2, SMIM10, UBE2F, HDIP1, HEY1, PLAGL2, STK24, GPR65, ZNF90, JADE1, ATRN, FERRY3, CARD18, RNF146, AHSA2P,
SMPX, DPP8, UBP1, VTA1, SERINC5, SYNJ2BP, EFEMP1, RAD51AP1, JUND, SMG1, CUL4A, FOXN2, ATPSCKMT, SDHB, METTL15, OTUD6B, FRG2, ZNF148, MRPL1, GASK1A, COG7, ZDHHC13, SLC9A2, GSPT2, SEC24B,
NUDT10, YY2, CHORDC1, CEP97, PTPRE, MCOLN2, DNAJC21, FRMD6, UFM1, QRSL1, POLR1D, SETD3, GPM6B, EXTL2, TRMT13, RTN1, TMEM167B, SLC25A30, PLEKHG4B, DNAH12, LRAT, EPCIP, STK35, CIMIP6, PLPPR5,
PHRF1, RBM44, ZNF280B
